DNA topoisomerase type II (double strand cut, ATP-hydrolyzing) complex
Bos taurus, Gene Ontology annotations

Complex that possesses DNA topoisomerase II (double strand cut, ATP-hydrolyzing) activity.

Identifier: GO:0009330
Parent terms: is a catalytic complex
Aspect: cellular component
Evidence codes: IEA electronic annotation

Genes annotated directly (1):
- TOP2A (DNA topoisomerase II alpha): part of, IEA
